# RIPK2 (receptor interacting serine/threonine kinase 2)

Organism: Homo sapiens
Source: KEA3, BioGRID 2021 library
Content: binding partners from BioGRID

Interacting proteins (47):
BIRC2 BIRC3 CARD16 CARD6 CASP1 CASP12 CD40 CEP43 CFLAR CHUK IKBKG IRF4 KCTD12 KDM3A LRRK2 MAP3K4 MAP3K7 MAVS MOV10 NAT16 NGFR NOD1 NOD2 NXF1 PELI3
PHB2 PRMT2 RIPK1 RIPK2 RNF31 RPL38 RPS14 SHMT2 TAB1 TAB2 TNFRSF1A TRAF1 TRAF2 TRAF3 TRAF4 TRAF5 TRAF6 TRIM14 UBC UBE2I XIAP ZNRF4
